Organism: Mus musculus
Source: CellMarker 2.0
Tissue: Brain
Condition: normal

Marker genes (6):
- Apoc1 (apolipoprotein C-I): experiment (PMID 34301296)
- Apoe (apolipoprotein E): experiment (PMID 34301296)
- Cd9 (CD9 antigen): experiment (PMID 34301296)
- Cst7 (cystatin F (leukocystatin)): experiment (PMID 32320664)
- Ctsd (cathepsin D): experiment (PMID 34301296)
- Sgpp1 (sphingosine-1-phosphate phosphatase 1): reported as SPP1; experiment (PMID 34301296)

Cell type: Disease-associated microglial cell, Brain
Papers: IL-33-PU.1 Transcriptome Reprogramming Drives Functional State Transition and Clearance Activity of Microglia in Alzheimer’s Disease. Cell reports 2020 (PMID 32320664) | Plaque-associated human microglia accumulate lipid droplets in a chimeric model of Alzheimer's disease. Molecular neurodegeneration 2021 (PMID 34301296)
